# HP_APLASIA_HYPOPLASIA_OF_THE_PHALANGES_OF_THE_3RD_FINGER

Organism: Homo sapiens
Source: MSigDB 2026.2.Hs, Human Phenotype Ontology

Aplasia/Hypoplasia of the phalanges of the 3rd finger

Members (6):
COL2A1 GDF5 GNAS HOXA13 NSDHL ZRSR2

Exact source: HP:0009447
